Organism: Mus musculus
Source: Enrichr library MGI Mammalian Phenotype 2017
Set type: genes associated with a phenotype

Genes (41):
Abcc1, Abcg2, Ace, Ackr1, Adk, Arg1, Asgr2, Bcat2, Bco2, Ca5a, Cav1, Cltrn, Comt, Crh, Egr1, Foxp3, Galk1, Il10, Kmo, Lmtk3, Maf1, Man2b1, Mgat5, Mgat5b, Nos2,
Otc, Pdyn, Qdpr, Cd36, Sik3, Sirt5, Slc19a1, Slc2a8, Slc37a4, Slc5a3, Slc6a19, Snord116, Tbc1d1, Tgfb1, Tm7sf2, Wwox

Gene list: MP:0001764 abnormal homeostasis
